Organism: Homo sapiens
Source: DisGeNET, all sources
Class: Disease or Syndrome

Score 0.3 or more (7):
- MYO7A (myosin VIIA)
- USH1C (USH1 protein network component harmonin)
- ARL2BP (ARF like GTPase 2 binding protein)
- WHRN (whirlin)
- CDH23 (cadherin related 23)
- PCDH15 (protocadherin related 15)
- USH1G (USH1 protein network component sans)

Score 0.1 to 0.3 (34):
- ABCA4 (ATP binding cassette subfamily A member 4)
- ARL3 (ARF like GTPase 3)
- CRX (cone-rod homeobox)
- GUCY2D (guanylate cyclase 2D, retinal)
- PDE6B (phosphodiesterase 6B)
- PRPH2 (peripherin 2)
- RHO (rhodopsin)
- RP1 (RP1 axonemal microtubule associated)
- RP2 (RP2 activator of ARL3 GTPase)
- RPGR (retinitis pigmentosa GTPase regulator)
- RPE65 (retinoid isomerohydrolase RPE65)
- TULP1 (TUB like protein 1)
- USH2A (usherin)
- CLRN1 (clarin 1)
- PROM1 (prominin 1)
- PRPF3 (pre-mRNA processing factor 3)
- LRAT (lecithin retinol acyltransferase)
- SLC4A7 (solute carrier family 4 member 7)
- PRPF8 (pre-mRNA processing factor 8)
- CRB1 (crumbs cell polarity complex component 1)
- AIPL1 (AIP like 1 HSP90 co-chaperone)
- FSCN2 (fascin actin-bundling protein 2, retinal)
- PRPF31 (pre-mRNA processing factor 31)
- SPATA7 (spermatogenesis associated 7)
- RPGRIP1 (RPGR interacting protein 1)
- NMNAT1 (nicotinamide nucleotide adenylyltransferase 1)
- CEP290 (centrosomal protein 290)
- ADGRV1 (adhesion G protein-coupled receptor V1)
- FAM161A (FAM161 centrosomal protein A)
- REEP6 (receptor accessory protein 6)
- LCA5 (lebercilin LCA5)
- RD3 (RD3 regulator of GUCY2D)
- PCARE (photoreceptor cilium actin regulator)
- PANK2 (pantothenate kinase 2)

Score below 0.1, mostly text-mined (1):
RS1

Disease: Hereditary retinal dystrophy
UMLS: C0154860
